Experiment (factor, cell type, genome): E2F6 K562 HG19
Species: Homo sapiens
Database: ChEA3, ENCODE ChIP-seq library
Content: genes bound by the factor in one ENCODE ChIP-seq experiment

Putative targets (2437):
AARS1, AARS2, AASDH, AATF, ABCA1, ABCA5, ABCA7, ABCB10, ABCB8, ABCC10, ABCD3, ABCF2, ABCF3, ABHD10, ABHD17B, ABHD3, ABLIM2, ABLIM3, ACAD11, ACAD8, ACADS, ACAP2, ACBD3, ACBD7, ACCS,
ACOT9, ACSF3, ACSM3, ACTG1, ACTL8, ACTN1, ACTR3, ACTR5, ACVR1B, ACVR2B, ADA, ADAD2, ADAM17, ADAMTSL4, ADAP1, ADARB1, ADAT2, ADCK2, ADGRA2, ADGRG6, ADH5, ADIPOR2, ADPRH, ADPRS, AEN,
AFF4, AFTPH, AGBL4, AGBL5, AGFG2, AGK, AGL, AGO2, AGPAT1, AGPS, AHCYL2, AHI1, AHNAK2, AHSA2P, AIDA, AIFM1, AIMP2, AJUBA, AK1, AKAP17A, AKAP7, AKIP1, AKR1A1, AKT1, AKTIP,
ALAD, ALAS1, ALDH1A2, ALDOA, ALG12, ALG5, ALKBH2, ALKBH3, ALKBH4, AMDHD2, AMER1, AMFR, AMIGO1, ANAPC1, ANAPC16, ANAPC7, ANG, ANKEF1, ANKRD12, ANKRD18DP, ANKRD26, ANKRD27, ANKRD31, ANKRD36B, ANKRD39,
ANKRD54, ANKRD63, ANKS3, ANKS6, ANLN, ANXA4, AP1AR, AP2A2, AP5Z1, APBB3, APEH, APEX1, APIP, APOBEC3B, APPL2, AQP3, ARAP3, ARF5, ARG2, ARHGAP33, ARHGAP45, ARIH2, ARL2BP, ARL5A, ARL6IP1,
ARL8A, ARMC1, ARMC10, ARMC3, ARMC9, ARPC1A, ARPC5L, ARRB1, ARRB2, ARRDC4, ARX, ASAH2B, ASB13, ASH2L, ASL, ASPH, ASTE1, ASXL2, ATAD2, ATAD2B, ATAD5, ATE1, ATF2, ATF7, ATF7IP,
ATG16L1, ATG16L2, ATG4C, ATIC, ATM, ATOX1, ATP10D, ATP1A1-AS1, ATP1B1, ATP23, ATP5F1A, ATP5F1B, ATP5F1D, ATP5F1E, ATP5IF1, ATP5MG, ATP5MK, ATP6AP1, ATP6V0A2, ATP6V0B, ATP6V0C, ATP6V0D1, ATP6V1B2, ATP6V1G1, ATP6V1H,
ATPAF1, ATR, ATXN2, ATXN3, AUH, AURKB, AURKC, AVPI1, AXIN1, B3GALNT2, B3GNT4, B4GALNT4, B4GALT1, B4GALT2, B4GALT4, BAG4, BAGE, BAGE2, BAGE3, BAGE4, BAGE5, BANP, BAX, BBIP1, BBS10,
BBS9, BCAS4, BCAT2, BCKDHB, BCKDK, BCL2L13, BHLHE40, BICDL1, BIK, BIRC3, BIRC5, BIRC6, BLM, BLOC1S1, BLOC1S2, BLTP2, BLTP3A, BNIP1, BNIP3, BOP1, BPHL, BRAP, BRD3, BRD3OS, BRD7,
BRIP1, BROX, BSG, BSN-DT, BTD, BTF3, BTG3, BUD13, C1GALT1, C1GALT1C1, C1QBP, C1QL1, C1QL4, C1QTNF2, C2CD4C, CABP1, CACNB1, CAHM, CALM3, CALU, CAMK2G, CAMKK1, CAPN10, CARMIL3, CASKIN1,
CASP2, CASP8AP2, CASTOR3P, CAT, CBFA2T2, CBX4, CBX7, CCAR1, CCDC102A, CCDC116, CCDC126, CCDC127, CCDC134, CCDC15, CCDC167, CCDC169, CCDC169-SOHLH2, CCDC180, CCDC47, CCDC51, CCDC6, CCDC66, CCDC7, CCDC73, CCDC82,
CCDC83, CCDC87, CCDC9, CCDC90B, CCNA2, CCNG2, CCNI, CCSER2, CCT3, CCT4, CCT6A, CCT6A2P, CCT6B, CD151, CD164, CD274, CD47, CD58, CD63, CDC123, CDC20B, CDC23, CDC26, CDC27, CDC37,
CDC42, CDC42BPG, CDC42EP3, CDC6, CDC7, CDC73, CDCA3, CDCA7L, CDH15, CDK13, CDK6, CDKN1C, CDKN2C, CDKN3, CDS1, CDS2, CDV3, CEBPA, CEBPD, CEBPZ, CENPA, CENPH, CENPK, CENPQ, CEP120,
CEP170, CEP295, CEP41, CEP55, CEP57L1, CEP63, CEP68, CEP78, CEP85, CERS5, CERS6, CES2, CETN1, CETN3, CFAP43, CFAP58, CHAF1A, CHAF1B, CHCHD3, CHCHD4, CHERP, CHMP2B, CHMP3, CHMP6, CHN1,
CHSY1, CHURC1, CHURC1-FNTB, CIAO2B, CIAPIN1, CIB2, CISD1, CISD2, CISD3, CKAP4, CKS1B, CLASP2, CLCC1, CLCN2, CLCN5, CLCN6, CLCN7, CLIP2, CLK1, CLK4, CLN5, CLNS1A, CLPX, CLTCL1, CLUH,
CMC1, CMPK2, CMTM4, CNDP2, CNIH2, CNOT1, CNP, CNTD1, COA4, COA5, COG8, COL18A1, COL6A2, COLGALT1, COMMD1, COMMD3, COMMD3-BMI1, COMMD4, COMMD6, COP1, COPG2, COPS6, COPS9, COQ10B, COQ3,
COQ9, CORO1C, CORO2A, COX10, COX11, COX16, COX17, COX18, COX6A1, COX7A2, COX8A, CPAP, CPD, CPLANE2, CPNE2, CPSF4, CPSF6, CPSF7, CPT1A, CPTP, CRBN, CREB3, CREB3L4, CREBL2, CREG1,
CRKL, CRLF3, CROT, CRTC1, CRYL1, CSE1L, CSGALNACT2, CSPP1, CSTB, CSTF2T, CTH, CTHRC1, CTNNBIP1, CTR9, CTSD, CTSF, CTSZ, CTU2, CTXN1, CUL9, CUX1, CXCL2, CXCL3, CYB561A3, CYB561D2,
CYB5B, CYB5R5, CYRIB, DACT3, DAPK1, DARS1, DBF4, DBI, DCAF10, DCAF11, DCAF17, DCBLD1, DCBLD2, DCK, DCLRE1C, DCP1A, DCP1B, DCTN4, DCUN1D2, DDHD2, DDI2, DDIT3, DDX11, DDX19B, DDX23,
DDX24, DDX31, DDX39A, DDX41, DDX51, DDX59, DECR1, DEDD, DEF6, DEK, DENND1B, DENND4B, DENR, DEPDC1, DEPDC1B, DESI1, DESI2, DEXI, DGCR2, DGCR6L, DGKE, DHDH, DHODH, DHRS11, DHX40,
DHX57, DIAPH1, DIMT1, DIPK1B, DIS3L2, DISP1, DIXDC1, DKKL1, DLGAP5, DLST, DLX2, DMAC2L, DMAP1, DMC1, DMTF1, DMXL2, DNA2, DNAI4, DNAJA3, DNAJB1, DNAJB14, DNAJB5, DNAJB9, DNAJC14, DNAJC21,
DNAJC22, DNAJC25, DNAJC25-GNG10, DNAJC27, DNAJC27-AS1, DNAJC28, DNAL1, DNAL4, DNLZ, DNM1, DNM2, DNM3, DOCK8, DPH3, DPH5, DPH7, DPY19L4, DR1, DRG1, DRG2, DSG2, DSN1, DSTYK, DTL, DTWD2,
DTYMK, DUS1L, DUS4L, DUSP19, DUSP3, DUSP7, DVL2, DYM, DYNC1LI1, DYNC2I1, DYNC2I2, DYNLL1, DYNLT3, DYRK3, DZIP3, E2F4, E2F5, E4F1, EAF1, EAF2, EARS2, EBNA1BP2, EBPL, EDC4, EEF1A1,
EEIG2, EEPD1, EFCAB14, EFHD2, EFNA2, EHD1, EIF2AK3, EIF2AK4, EIF2B3, EIF2S1, EIF2S2, EIF3D, EIF3G, EIF3J, EIF3M, EIF4A2, EIF4A3, EIF4E2, EIF4EBP3, EIF4ENIF1, EIF4G1, EIF4H, ELAC2, ELAPOR2, ELF4,
ELK1, ELL3, ELMOD2, ELOVL7, ELP3, ELP4, EMC3, EME1, EMID1, EML4, EML5, EMP2, EMX1, ENDOD1, ENDOV, ENGASE, ENO1-AS1, ENOSF1, ENTPD4, ENTPD6, EP400, EPB41L2, EPB41L4B, EPN1, ERCC5,
ERCC6, ERCC6L, ERCC6L2-AS1, ERCC8, ERF, ERGIC3, ERI3, ERICH6, ERLIN1, ERP29, ESCO1, ESCO2, ESF1, ESPL1, ESS2, ESYT1, ESYT2, ETF1, ETFB, ETHE1, ETNK1, ETV3, EXO5, EXOC2, EXOG,
EXOSC3, EXOSC5, EXOSC9, EXTL3, EZH1, EZR, F2R, FA2H, FAF1, FAM110A, FAM114A1, FAM120C, FAM131C, FAM149B1, FAM162A, FAM174B, FAM193B, FAM199X, FAM234A, FAM53B, FAN1, FANCA, FANCB, FANCD2, FANCL,
FAR1, FARP2, FASTKD4, FBF1, FBL, FBLN2, FBXL14, FBXL18, FBXL6, FBXO30, FBXO32, FBXO38, FBXO42, FBXO45, FBXW4, FBXW8, FCHO2, FDFT1, FDPS, FEM1C, FGF14-IT1, FGF9, FHIP1A, FIBCD1, FIBP,
FIGNL1, FKBP7, FKBPL, FLYWCH1, FLYWCH2, FMR1, FNBP1, FNBP1L, FNIP1, FNIP2, FOXA3, FOXD3, FOXJ2, FOXK1, FOXK2, FOXM1, FOXO3, FOXRED2, FPGS, FRMD6-AS1, FSD1L, FSIP1, FTSJ1, FUBP1, FUCA1,
FUNDC2P2, FYN, FZD2, FZD5, G2E3, G6PC3, GAB1, GAB3, GABARAPL1, GABPA, GABPB1-IT1, GABRD, GADD45GIP1, GAK, GAL, GALK1, GALNT10, GALNT11, GALNT12, GAN, GAPVD1, GATAD2B, GATC, GBX2, GCAT,
GDA, GEMIN5, GEMIN6, GEMIN7, GEMIN8, GEN1, GET4, GFRA3, GFUS, GGCT, GGCX, GGH, GGNBP2, GGT7, GIGYF2, GINS4, GLB1, GLCE, GLE1, GLG1, GLIPR2, GLOD4, GLT8D1, GLTP, GLUD1,
GMCL1, GMEB1, GMPPB, GNA11, GNAI3, GNB1, GNB4, GNG10, GNL2, GNL3, GNL3L, GNPAT, GNPDA1, GNPTG, GOLGA1, GOLGA5, GOLGA8B, GOLM2, GOLPH3, GOLT1A, GOPC, GOT2, GPAM, GPAT4, GPATCH8,
GPBP1, GPC3, GPCPD1, GPD1L, GPR153, GPR180, GPR19, GPRASP3, GPRC5B, GPS2, GPT2, GPX4, GRK6, GRN, GRPEL2, GSR, GSTM4, GSTZ1, GTF2H5, GTF2I, GTF3C3, GTPBP8, H2AC12, H2AX, H2BC17,
H2BC21, H2BC26, H2BC5, H3C2, H4C1, H4C4, H4C9, H6PD, HACL1, HADH, HARBI1, HARS1, HAUS1, HAUS2, HAUS3, HAUS4, HAUS5, HAUS6, HAUS8, HBEGF, HBS1L, HCFC2, HDAC1, HDAC2, HDDC3,
HDLBP, HEATR5B, HEBP1, HEBP2, HERC4, HERPUD1, HERPUD2, HEXB, HEY2, HIC1, HIGD2A, HIGD2B, HILPDA, HLCS, HLF, HLTF, HM13, HMBS, HMGCS1, HMGN2, HMGN3, HNRNPA3, HNRNPDL, HNRNPH2, HNRNPH3,
HNRNPU, HNRNPUL1, HOXB9, HOXC10, HOXC13, HPCAL4, HPS1, HPS4, HS3ST3A1, HS6ST1, HSCB, HSD11B2, HSPA14, HSPA4L, HSPA5, HSPA9, HSPB1, HSPBAP1, HSPG2, HTATSF1, HYKK, IARS1, ICE2, IDE, IDH2,
IDI1, IDUA, IER3, IFNAR1, IFT25, IFT38, IFT70B, IFT81, IFT88, IGBP1, IGFBPL1, IGHMBP2, IGSF3, IKZF3, IL10RA, IL10RB, IL11RA, IL13RA1, IL17RB, IL4I1, IL6ST, ILF3, IMP4, INCA1, INCENP,
INF2, INKA1, INKA2, INTS7, IP6K1, IQCB1, IQGAP1, IRAG1-AS1, IRAK4, IREB2, ITGAV, ITGB3BP, ITM2C, ITPR1, ITPRIPL1, IVNS1ABP, IWS1, IZUMO4, JMJD1C, JPT2, JPX, JRKL, KANK2, KASH5, KAT7,
KATNAL1, KBTBD3, KBTBD8, KCNC4, KCNG1, KCNG3, KCNH1, KCNK1, KCNK15, KCNS3, KCTD12, KCTD18, KCTD2, KDELR3, KDM1A, KDM4C, KDM5A, KDM6A, KIAA0040, KIAA0319L, KIAA0825, KIAA1143, KIAA1191, KIAA1586, KIAA1958,
KIF14, KIF16B, KIF17, KIF20B, KIF21A, KIF23, KIF24, KIF2C, KIF5B, KIFC2, KLC1, KLC3, KLF15, KLF2, KLHDC1, KLHL17, KLHL2, KLHL22, KLHL26, KLHL32, KLHL36, KLHL8, KNTC1, KPNA2, KPNA3,
KPNA4, KPNB1, KRABD3, KREMEN2, KRIT1, KRTCAP2, KTN1-AS1, KYAT1, KYAT3, LACTB2, LAMP1, LARS1, LATS2, LCA5, LDAF1, LDB1, LDHAL6A, LDLRAD3, LEKR1, LETM2, LIG4, LIMA1, LIMK2, LIN52, LIN54,
LINC00221, LINC01194, LINC01446, LIPT1, LITATS1, LLPH, LMAN2, LNPK, LPIN1, LRATD2, LRIG2, LRP12, LRRC27, LRRC47, LRRC57, LRRC75A, LRRFIP2, LRWD1, LSM1, LSS, LTBP1, LTN1, LTV1, LUC7L2, LUC7L3,
LY75, LY75-CD302, LYAR, LYRM2, LYRM7, LYSMD1, LYSMD3, LZTFL1, MAD2L1, MAGEA1, MAGOHB, MAK16, MAML3, MAN1A1, MANBA, MANBAL, MANF, MANSC1, MAP2K1, MAP2K5, MAP3K14, MAP3K4, MAP3K7, MAP4K3, MAPK1,
MAPK3, MAPK8IP3, MAPT, MARCHF3, MARCHF6, MARCHF7, MARS2, MAST2, MATCAP1, MCCC1, MCEE, MCM10, MCM2, MCM3, MCM4, MCM8, MCMBP, MCOLN1, MCPH1, MCUB, MDH2, MDM2, MDM4, ME2, MEA1,
MEAF6, MECR, MED25, MED30, MED4, MED8, MED9, MEF2B, MEGF9, MELTF, METAP2, METRNL, METTL1, METTL2B, METTL6, MFGE8, MFN2, MFSD1, MFSD12, MFSD6, MGAT4B, MICAL3, MICALL1, MICU1, MICU2,
MIEF1, MIER1, MIF4GD, MIGA1, MIMS2, MINDY4, MINK1, MIR142, MIR1539, MIR212, MIR3178, MIR320A, MIR3936HG, MIR4453, MIR4492, MIR4707, MIR4787, MIR574, MIR639, MIRLET7BHG, MIS18A, MKKS, MKRN2, MKS1, MLNR,
MLXIP, MMAA, MMACHC, MMD, MMS22L, MNX1, MOB3A, MOCS2, MON2, MORC1, MORN1, MORN2, MOSPD2, MPHOSPH10, MPHOSPH8, MPP1, MR1, MRM2, MRM3, MRPL12, MRPL15, MRPL17, MRPL21, MRPL24, MRPL27,
MRPL36, MRPL37, MRPL39, MRPL41, MRPL42, MRPL45, MRPL45P2, MRPL9, MRPS11, MRPS16, MRPS2, MRPS21, MRPS25, MRPS31, MRPS35, MRTFB, MSMO1, MST1R, MT2A, MTCH1, MTDH, MTERF2, MTF2, MTHFD1, MTHFD2L,
MTIF2, MTMR14, MTMR2, MTR, MTRR, MUTYH, MYBBP1A, MYBL1, MYBL2, MYH9, MYNN, MYO18A, MYO1D, MZT1, N4BP1, N4BP2, N4BP3, NAA10, NAA30, NAA40, NAA50, NABP2, NACA2, NACA4P, NACC2,
NAMPT, NANP, NAP1L5, NAPA, NAT14, NAT9, NAXE, NBEAL1, NBPF3, NCAPG, NCAPG2, NCBP1, NCBP2, NCCRP1, NCOA3, NCOA6, NDC80, NDFIP1, NDFIP2, NDOR1, NDRG1, NDUFA11, NDUFA2, NDUFAB1, NDUFAF4,
NDUFB10, NDUFB6, NDUFS5, NDUFS6, NDUFS8, NDUFV1, NDUFV2, NDUFV3, NEBL, NECAB3, NECAP2, NEDD1, NEDD4, NEK1, NEK11, NEK4, NEK9, NELFA, NELFCD, NENF, NETO2, NEURL1B, NEURL2, NF2, NFIC,
NFKBIB, NFKBIZ, NFS1, NFYA, NGRN, NHLRC3, NHP2, NIFK, NIPAL1, NIPBL, NIPSNAP3B, NKAP, NKIRAS1, NKX3-2, NLRP14, NMD3, NMU, NMUR1, NOC2L, NOC4L, NOCT, NOL10, NOL11, NOP10, NOP2,
NOP56, NOP58, NOS1AP, NOXA1, NPAS2, NPC1, NPEPPS, NPRL3, NPTX1, NQO2, NR3C2, NRDC, NRN1L, NSDHL, NSMCE3, NSUN2, NSUN3, NSUN5, NT5C3A, NT5DC1, NTAQ1, NTPCR, NUB1, NUCB1, NUDCD1,
NUDT1, NUDT14, NUDT21, NUDT4, NUDT4B, NUDT9, NUF2, NUP107, NUP210L, NUP214, NUP43, NUP88, NUP98, NUSAP1, NUTF2, NXPE3, NXPH3, NXPH4, NXT1, OAS3, OCIAD1, OGA, OGG1, OIP5-AS1, OLMALINC,
OPLAH, OPRD1, ORAI2, ORC1, ORC3, ORC5, ORMDL1, OSBP, OSBPL11, OSBPL3, OSBPL5, OSBPL6, OSGEP, OST4, OSTC, OSTF1, OTUD4, OTULIN, OXR1, OXSM, OXSR1, P3H1, P4HA2, PABIR1, PABPC4,
PACC1, PACS2, PACSIN3, PAFAH1B2, PAFAH2, PAGE1, PAGE4, PAGE5, PAICS, PAK1, PANK3, PANX1, PAPOLA, PAQR3, PARK7, PARL, PARN, PARP2, PAXBP1, PBK, PCCA, PCGF3, PCIF1, PCK2, PCMTD2,
PCNA, PCNA-AS1, PCNP, PCYOX1L, PCYT1A, PDCL, PDIA4, PDK1, PDK3, PDLIM7, PDP2, PDS5A, PDXK, PDXP, PDZD8, PELI2, PELP1, PEMT, PER1, PFKFB2, PGAM1, PGAP2, PGBD4, PGGT1B, PGM2,
PHF19, PHF20, PHF5A, PHKG2, PHLDA1, PHTF2, PI4K2A, PI4KA, PIAS2, PIF1, PIGA, PIGC, PIGG, PIGV, PIGY, PIK3AP1, PIK3CD, PIK3R2, PIN1, PINK1, PIP4K2C, PIR, PISD, PITPNA, PITPNB,
PKD2L2, PKIG, PKMYT1, PKN1, PKN3, PKP2, PLA2G12A, PLA2G15, PLAAT3, PLAU, PLBD1, PLCB3, PLCG2, PLD6, PLEKHF1, PLEKHF2, PLEKHG6, PLEKHM2, PLEKHM3, PLK3, PLOD1, PLPBP, PLS1, PLXNA3, PMAIP1,
PMS2, PMVK, PNMA3, PNMA8A, PNN, PNPO, POC1A, POC5, POFUT1, POFUT2, POFUT3, POLA1, POLA2, POLD2, POLD3, POLE2, POLE4, POLG, POLG2, POLR1G, POLR2B, POLR2D, POLR2L, POLR3A, POLR3D,
POLR3H, POM121, POMP, POMT2, PON2, POP7, POT1, POU3F1, PPA1, PPARD, PPARGC1B, PPCDC, PPCS, PPIE, PPM1G, PPM1H, PPM1M, PPME1, PPP1CB, PPP1R13B, PPP1R2, PPP1R37, PPP1R3F, PPP2CA, PPP2R1B,
PPP2R3B, PPP2R3C, PPP5C, PPP6C, PPP6R3, PQBP1, PRAME, PRC1, PRDM1, PRDM10, PRDX5, PRELID3A, PRICKLE1, PRIM2, PRKAA1, PRKAA2, PRKAB1, PRKACB, PRKAG1, PRKAR2B, PRKDC, PRKX, PRMT9, PRORSD1P, PRPF4,
PRPF6, PRR16, PRRC1, PRSS30P, PRTFDC1, PRUNE1, PSD3, PSD4, PSMA5, PSMC3IP, PSMD3, PSMD4, PSMD9, PSMG3, PTAR1, PTBP1, PTBP2, PTCD1, PTCD2, PTER, PTGER1, PTGES3, PTP4A2, PTPDC1, PTPMT1,
PTPN23, PTPN4, PTPN9, PTPRF, PTPRJ, PTPRN2, PTPRU, PTRH1, PTRH2, PTS, PTTG1IP, PUF60, PUM3, PUS7L, PUSL1, PWP2, PWWP2B, PXK, PYCR1, PYCR2, PYCR3, PYGB, QSOX1, QTMAN, QTRT1,
QTRT2, R3HCC1, RAB10, RAB11A, RAB14, RAB1A, RAB20, RAB21, RAB31, RAB33B, RAB35, RAB39A, RAB3IL1, RAB40B, RAB5B, RAB6A, RAB9B, RABGEF1, RABGGTA, RABL2B, RABL3, RACGAP1, RAD23A, RAD51AP1, RAD51AP2,
RAD54B, RAD54L, RAD9B, RADIL, RAE1, RAET1K, RAI14, RALA, RALB, RALBP1, RALGDS, RALGPS2, RANBP1, RANBP2, RAPGEF6, RASAL2, RASGRP1, RASL11B, RASSF1, RASSF3, RB1, RBBP4, RBBP6, RBCK1, RBL1,
RBM18, RBM33, RBM34, RBMXL1, RBSN, RC3H2, RCAN1, RCC2, RCSD1, RECQL, RECQL4, REEP3, RELL1, REPIN1, REST, REV1, REV3L, RFC2, RFC3, RFC4, RFC5, RFK, RFX5, RGL2, RGS9,
RGS9BP, RHBDD1, RHEB, RHEBL1, RHOT2, RHPN1, RHPN2, RIC8B, RICTOR, RILPL2, RIOK1, RMDN1, RMND5B, RNASE4, RNASEH2A, RNASEL, RNASET2, RNF11, RNF115, RNF123, RNF126, RNF141, RNF166, RNF170, RNF181,
RNF187, RNF207, RNF213, RNF34, RNF4, RNF40, RNF7, RNFT1, RNGTT, RNMT, RNPC3, RNPS1, RP9, RPA1, RPAP3, RPF2, RPL13, RPL14, RPL22, RPL23A, RPL31, RPL36A, RPL36A-HNRNPH2, RPL39, RPPH1,
RPRD1A, RPS10, RPS10-NUDT3, RPS12, RPS14, RPS15, RPS19BP1, RPS2, RPS20, RPS21, RPS26, RPS3A, RPS6KC1, RPS8, RPS9, RPSA, RPSA2, RPUSD4, RRAGA, RRAGB, RRM2, RRM2B, RRP1, RRS1, RSBN1L,
RSL24D1, RTCA, RTEL1, RTEL1-TNFRSF6B, RTL8A, RTL8B, RTTN, RUSC2, RWDD1, RWDD3, S100Z, SAAL1, SACK1G, SACM1L, SAE1, SAFB2, SAMHD1, SAMM50, SAP30L-AS1, SAR1A, SAR1B, SARS2, SASS6, SAXO6, SAYSD1,
SBNO2, SC5D, SCAF11, SCAI, SCAMP1, SCAP, SCARB2, SCG3, SCMH1, SCNM1, SDAD1, SDCBP, SDF2, SDHAP3, SDHC, SEC14L1, SEC23IP, SEC24D, SEC31A, SEC63, SECISBP2, SELENOK, SELENOS, SEM1, SEMA3F,
SEMA7A, SENP2, SEPTIN5, SEPTIN7, SEPTIN7P2, SEPTIN7P9, SEPTIN8, SEPTIN9, SERAC1, SERHL2, SERINC5, SERPINB1, SERPINB9, SETDB1, SETDB2, SETX, SF3A1, SF3B5, SFR1, SFXN1, SFXN2, SGO1, SGO2, SGSM1, SGSM3,
SH3GLB1, SHARPIN, SHMT1, SHPRH, SIAH1, SIGLEC6, SIKE1, SIL1, SIPA1, SIRAL1, SIRT1, SIRT5, SKA3, SKIC3, SLAIN2, SLC12A2, SLC12A7, SLC13A3, SLC16A10, SLC17A5, SLC19A1, SLC19A2, SLC20A1, SLC25A1, SLC25A10,
SLC25A12, SLC25A16, SLC25A17, SLC25A39, SLC25A4, SLC25A42, SLC25A46, SLC25A5-AS1, SLC25A6, SLC26A2, SLC29A1, SLC29A3, SLC2A10, SLC30A1, SLC30A4, SLC30A5, SLC30A6, SLC33A1, SLC35A3, SLC35E1, SLC35G1, SLC35H1, SLC37A3, SLC38A7, SLC39A1,
SLC39A11, SLC3A2, SLC44A1, SLC46A1, SLC48A1, SLC50A1, SLC52A2, SLC67A2, SLC68A1, SLC6A16, SLC6A3, SLC71A3P, SLC7A5, SLC7A5P2, SLC7A6, SLC9A2, SLC9A5, SLC9A8, SLC9B1, SLF1, SLTM, SMAD3, SMAD4, SMAD5, SMARCA4,
SMARCC1, SMC1A, SMIM10L2A, SMIM11, SMIM26, SMURF1, SMYD2, SNHG15, SNHG20, SNHG8, SNRK, SNRNP40, SNRPA1, SNTB2, SNU13, SNX13, SNX19, SNX2, SNX27, SNX3, SNX30, SNX8, SOCS4, SOCS5, SOHLH2,
SORD, SPATA13, SPATA24, SPATS2, SPEN, SPG11, SPIDR, SPIN4, SPNS2, SPO11, SPOCD1, SPOPL, SPPL2B, SPRYD4, SPTAN1, SPTLC2, SQSTM1, SRBD1, SRD5A1, SREBF2, SRFBP1, SRP19, SRP72, SRP9, SRR,
SRRD, SRRM1, SRSF1, SRSF10, SRSF6, SRSF9, SS18L2, SSH1, SSH2, SSR1, SSRP1, SSU72, SSX1, ST13, ST3GAL2, ST3GAL3, ST6GALNAC6, ST7, STAG3, STAG3L4, STAM, STARD10, STARD8, STAT2, STAT3,
STAT6, STEAP3, STIL, STK10, STK24, STK35, STK38, STRADA, STRADB, STRAP, STRBP, STX18-AS1, STX3, STXBP1, STXBP3, STXBP4, STYXL1, SUGT1, SUGT1P1, SUGT1P3, SUMF2, SUMO2, SUMO3, SUN1, SUN2,
SUPT5H, SURF1, SURF2, SYCE2, SYCP2L, SYK, SYNGR2, SYNM, SYNRG, SYT10, SYTL2, TAB1, TACC3, TAF15, TAF1A, TAF1B, TAF6, TAF6L, TAF8, TAMM41, TAPT1-AS1, TASOR, TASOR2, TATDN1, TBC1D13,
TBC1D15, TBC1D20, TBC1D25, TBC1D30, TBC1D5, TBC1D7, TBC1D9B, TBCCD1, TBCE, TBK1, TBL1X, TCEAL9, TCEANC, TCF12, TCP1, TCP11, TDG, TDP1, TDP2, TEC, TECR, TEF, TEKT4P2, TELO2, TESC,
TESK2, TESMIN, TET1, TEX22, TFAM, TGFBR1, THADA, THAP11, THAP12, THAP5, THAP7-AS1, THAP8, THOC1, THOC2, THRAP3, THSD1P1, THUMPD2, TIFA, TIGD4, TIMCC, TIMM13, TIMM17A, TIMM8A, TIMM8B, TIMMDC1,
TIRAP, TJAP1, TLN1, TLR5, TM6SF1, TM9SF1, TM9SF3, TMBIM1, TMC7, TMCC2, TMED10, TMED4, TMEFF1, TMEM101, TMEM106B, TMEM108, TMEM11, TMEM120B, TMEM131, TMEM141, TMEM147, TMEM14A, TMEM14C, TMEM150A, TMEM161A,
TMEM164, TMEM167B, TMEM177, TMEM183A, TMEM183BP, TMEM186, TMEM203, TMEM223, TMEM38A, TMEM39B, TMEM43, TMEM44, TMEM52, TMEM54, TMEM59, TMEM64, TMEM97, TMLHE, TMSB10, TMSB4X, TMTC3, TMUB1, TMX1, TMX3, TNFAIP8,
TNFRSF10A, TNFSF9, TNIP2, TNRC6B, TOB2P1, TOLLIP, TOMM20L, TOMM34, TOMM70, TOP2A, TOP3A, TOR1A, TP53BP2, TP73, TPCN1, TPD52, TPK1, TPP2, TPRA1, TPRN, TPT1, TRA2A, TRABD, TRADD, TRAF4,
TRAIP, TRAPPC2L, TRAPPC3, TRAPPC4, TRAPPC8, TRIAP1, TRIM13, TRIM32, TRIM33, TRIM35, TRIM56, TRIP4, TRIT1, TRMT10C, TRMT2A, TRMT6, TRMT61B, TRRAP, TSN, TSPAN14, TSPAN4, TTC12, TTC17, TTC21B, TTC28,
TTC3, TTC4, TTLL4, TUBA1C, TUBA4A, TUBB2A, TUBGCP3, TUBGCP4, TUBGCP5, TUBGCP6, TUFT1, TWSG1, TXN2, TXNDC9, TXNL4A, TXNRD1, TXNRD2, U2AF1, U2SURP, UBA1, UBA2, UBA3, UBA52, UBAP2, UBAP2L,
UBE2D2, UBE2D4, UBE2E3, UBE2T, UBE2V1, UBE2W, UBE3D, UBQLN1, UBQLN4, UBR4, UBR5, UBXN1, UBXN2A, UBXN8, UCHL3, UCK1, UFSP2, UGDH, UGGT1, UGGT2, UGP2, UHRF1, ULK4, UNC45A, UNC50,
UNC79, UNC93B1, UPF2, UPRT, UQCRC1, URGCP-MRPS24, USF2, USO1, USP10, USP12, USP13, USP14, USP19, USP2, USP25, USP28, USP3, USP45, USP48, USP49, USP51, USP53, UTP11, UTP18, UTP23,
UTP25, UVRAG, UXT, VAC14, VASN, VEZT, VGF, VKORC1L1, VMP1, VOPP1, VPS11, VPS13D, VPS18, VPS26A, VPS26C, VPS29, VPS35, VPS36, VPS37C, VPS4A, VPS8, VSTM4, VTA1, VWA8, WASF2,
WASF3, WASHC2C, WASHC4, WASL, WBP11, WDHD1, WDR31, WDR33, WDR36, WDR48, WDR54, WDR76, WDR89, WDSUB1, WDTC1, WIPI2, WNT11, WNT9A, WSB2, WT1-AS, WWC2, WWP1, WWP2, XBP1, XK,
XPNPEP1, XPOT, XRCC1, XRCC5, XRRA1, XXYLT1, XYLT2, YAE1, YARS1, YBX3, YIPF1, YKT6, YLPM1, YME1L1, YPEL1, YRDC, YTHDC2, YTHDF1, YWHAB, YWHAE, YWHAH, ZBED11, ZBED5, ZBTB10, ZBTB39,
ZBTB4, ZBTB44, ZBTB49, ZBTB7A, ZC2HC1A, ZC3H10, ZC3H11A, ZC3H14, ZC3H15, ZCCHC4, ZCCHC9, ZDHHC17, ZDHHC18, ZDHHC20, ZDHHC23, ZDHHC4, ZDHHC5, ZDHHC7, ZFAND5, ZFAT, ZFP64, ZFP69, ZFP82, ZFR2, ZFYVE16,
ZFYVE21, ZFYVE9, ZGPAT, ZMPSTE24, ZMYM4, ZNF101, ZNF143, ZNF148, ZNF174, ZNF195, ZNF213, ZNF25, ZNF251, ZNF253, ZNF26, ZNF268, ZNF275, ZNF280A, ZNF280C, ZNF280D, ZNF284, ZNF292, ZNF296, ZNF324, ZNF324B,
ZNF326, ZNF331, ZNF34, ZNF343, ZNF346, ZNF397, ZNF410, ZNF432, ZNF45, ZNF451, ZNF496, ZNF500, ZNF501, ZNF513, ZNF521, ZNF525, ZNF527, ZNF546, ZNF548, ZNF554, ZNF564, ZNF573, ZNF582, ZNF586, ZNF589,
ZNF593, ZNF594, ZNF600, ZNF611, ZNF620, ZNF621, ZNF622, ZNF624, ZNF628, ZNF638, ZNF653, ZNF664, ZNF691, ZNF703, ZNF74, ZNF746, ZNF749, ZNF764, ZNF767P, ZNF770, ZNF775, ZNF781, ZNF783, ZNF785, ZNF786,
ZNF804B, ZNF808, ZNF821, ZNF830, ZNF846, ZNF850, ZNF878, ZNRF1, ZSCAN12, ZSCAN25, ZSWIM8, ZWINT
